hsa-miR-4691-3p
Homo sapiens, Harmonizome dataset TargetScan Predicted Conserved microRNA Targets

Link: http://www.targetscan.org/cgi-bin/targetscan/vert_70/targetscan.cgi?mirg=hsa-miR-4691-3p
Set type: microRNA
Association: target gene-microRNA associations predicted using conserved miRNA seed sequences
Measurement: association by computational motif search

Genes (310):
MTURN, PDIK1L, UBE2E2, EIF4G1, ACO2, MED21, RELN, SPATS2L, NAA80, HTR1F, MARCHF5, DCTN2, TBCEL, FCRLB, ZFAND6, RCC1, ZBTB11, PEX6, GNA13, TTC23, ASB14, C11orf16, CHDH, ZNF76, SFN,
TRIM31, ZDHHC20, LBH, KCND1, MSL1, CALCOCO1, CENPV, UGGT1, NALCN, GLYATL3, CTNND1, FNDC5, ABL1, KCNT2, SPRY1, ZC2HC1C, SEC24C, PTBP2, JPH4, ZMYM6, MYORG, NAT9, FCHSD2, BHLHE22, RAB39B,
EFEMP2, ZNF711, DNER, SYNCRIP, AZI2, HS3ST4, FAM135A, ITGA6, IGF2BP1, MNT, ZMYND11, MON1B, CARHSP1, TMEM192, ALKBH3, LMX1A, EYA3, YLPM1, FAM53C, ATN1, PAPOLG, PLK2, DAB2IP, CAMK2A, PEAR1,
FKBP4, ATP11B, DYRK1A, CCAR2, TIPARP, DLX1, MYOF, RHOBTB1, C2CD2, BCL9L, ILF3, APC, SRGAP3, CD164, RBPJ, SLC30A3, CNTN2, POLR2J3, RAB1A, PNISR, TFAP2A, TCEANC2, GARS1, RPL15, CACNA1B,
GPRC5B, SLC17A7, AFDN, GRM2, ZC3H12A, DLGAP3, AOPEP, NMNAT2, LCORL, KDM5B, ANKFY1, TENT2, TMEM98, ZNF236, CHST14, EDEM1, ENDOD1, NHSL3, TCF7, TOMM70, SPMIP5, C1orf122, LGR4, MYO1E, SRGAP1,
RAB3IP, VAMP8, ANK2, MMP13, ARHGAP24, TAGLN2, MED20, GLG1, SF3B3, ANK1, IKZF4, TCF4, ARAP2, TLK2, MVB12B, DACH1, AFF1, HOXD3, ATG2B, SLC24A4, NDRG4, WDTC1, DRP2, ZDHHC3, ECPAS,
LETMD1, HOXB9, PDCD4, SEC62, TMEM94, MAFG, IGF1R, ATXN7L1, UBIAD1, EXTL3, COL5A2, PIP4K2C, PRR14L, RBFOX2, HDAC4, IGSF3, DNM2, KIF3C, WNT4, SIN3A, VSIR, CSF1R, ATXN1L, KPNA1, SETX,
ARCN1, SMARCC2, NAA40, ZMAT3, ATF7, CPEB4, KY, ATG13, TXLNB, MMP19, GRM8, P2RX1, KDM6A, PAQR8, PDXP, CSNK1D, SELENOV, FAXC, E2F4, SH3RF3, SLC38A5, NCBP1, NEK9, NACC2, ADGRL1,
POLL, RALGAPA2, C9orf50, DENND5B, SMYD1, KDM2A, RASL10B, GPR26, MCEMP1, TEAD1, MEX3A, NRP2, MTF1, HMG20A, PPP1R1B, WAPL, MRFAP1, MXRA8, GLIPR2, SRSF2, KPNA6, SMG6, ATXN7L3, NDUFA10, DZIP1,
LHFPL5, COG5, POLD4, NLGN1, ZNF652, ICAM2, JCAD, PURB, VGLL4, TJP2, MTX3, DOK6, CLDN2, FAM110B, TAL1, LRRC10B, GLYR1, L2HGDH, GSG1L, FGF5, NOVA1, ARID2, PRICKLE2, ZNF24, ARSB,
MARCHF1, EPN2, CDHR3, MYOG, SYVN1, OTP, SP1, AGAP2, BCAT1, TANGO6, NYNRIN, KDM7A, RANBP10, MAP3K2, HAP1, FGFR1, PFKFB2, EMX1, MTHFSD, NUFIP2, MOCS1, BCL2, ABAT, BAIAP3, GPR173,
RAB8B, CACNA1I, CDC42SE2, DIAPH1, SLC39A10, PRELP, SHANK2, ZC3H7B, FZD4, DDX3X, HOOK3, IRAG1, NUCKS1, ANKRD52, SLC6A17, PSEN1, HIF1AN, FOXP2, CREB1, GRIP2, IGF2, ACAP3, FRMPD4, MCTP2, MAPT,
BBX, ANTXR2, GNAT1, SV2B, SPN, BAZ2A, TANC2, ESS2, ORAI2, SUSD6
